Organism: Homo sapiens
Source: Enrichr library PFOCR Pathways 2023
Set type: genes read from a pathway figure of a published paper
Resource: https://pfocr.wikipathways.org/

Genes (9):
C6 C9 CP C2 C4A TCN1 C5 C4B C7

Gene set: PMC6821383 F1
Study: PMC6821383
